Set: ICD10 benign neoplasm of colon/rectum/anus/anal canal D12
Species: Homo sapiens
Database: Enrichr library UK Biobank GWAS v1
Set type: genes mapped to variants associated with a trait
Resource: https://www.ukbiobank.ac.uk/tag/gwas/

Genes (14):
ACTRT3 ATF1 BMP4 CABLES2 EIF3H FERMT1 GREM1 LAMA5 PIK3C2B POU2AF2 POU5F1B SMAD7 TEX29 XRRA1
